mequitazine
Homo sapiens, DSigDB

Evidence: PubChem bioassay activity

Targets (17):
- MCHR1 (melanin concentrating hormone receptor 1)
- MLLT3 (MLLT3 super elongation complex subunit)
- NPBWR1 (neuropeptides B and W receptor 1)
- KCNJ1 (potassium inwardly rectifying channel subfamily J member 1)
- TDP1 (tyrosyl-DNA phosphodiesterase 1): Potency 2.6609 uM; Potency 6.6838 uM
- VCP (valosin containing protein)
- CHRM5 (cholinergic receptor muscarinic 5)
- NR3C1 (nuclear receptor subfamily 3 group C member 1): Potency 21.3138 uM
- CHRM1 (cholinergic receptor muscarinic 1)
- PPARD (peroxisome proliferator activated receptor delta): Potency 11.8823 uM
- CHRM4 (cholinergic receptor muscarinic 4)
- MDM2 (MDM2 proto-oncogene)
- CYP19A1 (cytochrome P450 family 19 subfamily A member 1)
- GFER (growth factor, augmenter of liver regeneration)
- MDM4 (MDM4 regulator of p53)
- KCNH2 (potassium voltage-gated channel subfamily H member 2)
- DRD1 (dopamine receptor D1)
